Relations of Homo sapiens PCDHB18P in curated interaction databases, through Pathway Commons

PCDHB18P interacts with PCDHB3 (BioGRID) [PMID 33961781].